Organism: Caenorhabditis elegans
Source: WormEnrichr library Phenotype GeneRIF Predicted zscore
Set type: genes predicted for the term from their co-expression with genes already linked to it

Genes (200):
cec-5, mcm-7, sex-1, cyp-34A3, swsn-7, C01C4.2, F48F7.6, T23D5.15, kle-2, srh-112, cks-1, T24B8.3, rtfo-1, top-1, ZC132.8, his-72, K04E7.1, C36B1.14, tost-1, ZC395.11, swan-1, rsp-2, wdr-5.1, sas-5, lsy-12,
bet-2, hmg-1.2, srd-47, set-10, sdc-1, F21C10.1, sra-12, Y7A5A.13, C02B10.4, T05H10.4, alg-2, inx-3, arf-1, F59A1.12, F33H2.3, hel-1, hil-3, rbm-22, pqn-21, ceh-21, C16E9.2, F21C10.6, F38B7.3, T23F2.5, fbxc-51,
F25H2.4, W02D9.8, srt-38, epg-2, mdf-2, F56C3.3, srz-70, F36D4.4, snfc-5, dpff-1, pola-1, rsp-4, pkal-1, mrg-1, cdl-1, mab-20, srw-16, srw-10, nrd-1, M04D8.4, swsn-4, rpa-2, arrd-4, hpa-2, snrp-3,
hlh-2, cdt-1, orc-2, cec-8, bra-1, M02D8.3, mis-12, die-1, rfc-3, ran-1, C01G6.3, srz-43, ubc-3, Y73C8C.12, grp-1, srx-73, C18B12.1, hcp-6, set-1, E02D9.1, asd-1, lido-9, ztf-11, cdk-1, C39B5.2,
pkn-1, C12D8.7, K05C4.7, EEED8.15, lin-37, T23C6.4, srh-193, M01G12.5, alr-1, attf-2, cls-3, B0547.2, nbet-1, sorf-1, chdp-1, kvs-2, ags-3, cyb-1, F52D10.2, cyb-3, pcn-1, pbrm-1, ZK1037.12, dpy-30, F28H6.7,
T05H4.11, sam-4, fbxa-213, srh-6, zen-4, brc-1, swsn-9, kbp-2, unc-37, unc-119, srz-71, Y82E9BR.17, irld-25, atz-1, gnrr-2, srz-17, saps-1, glb-26, T10B5.4, C34B4.6, fox-1, cht-1, C05D9.7, dmsr-10, B0207.8,
apc-11, pen-2, sra-19, mob-4, rpb-7, taf-10, crn-1, ZK1053.4, dnj-23, C06E1.1, nrde-3, cfz-2, K04G7.1, hmg-11, mdt-18, jmjd-2, hrpf-2, rgs-7, F16B12.6, ttr-39, swsn-6, lin-65, elof-1, aly-1, T07F10.3,
hrpa-1, D1046.18, tba-1, sax-3, srh-67, lsy-2, mag-1, smo-1, sms-2, F54D5.5, pap-1, ari-1.2, aly-3, rsp-6, ash-2, jhdm-1, srh-154, otub-4, C35E7.5, inx-2, ham-3, C46H11.1, F36D3.1, baz-2, bath-9

Set: cell component localization variant
